Organism: Homo sapiens
Source: Enrichr library PFOCR Pathways 2023
Set type: genes read from a pathway figure of a published paper
Resource: https://pfocr.wikipathways.org/

Genes (9):
- EGFR (epidermal growth factor receptor)
- IRS1 (insulin receptor substrate 1)
- MTOR (mechanistic target of rapamycin kinase)
- PTEN (phosphatase and tensin homolog)
- RHEB (Ras homolog, mTORC1 binding)
- RICTOR (RPTOR independent companion of MTOR complex 2)
- STK11 (serine/threonine kinase 11)
- TSC1 (TSC complex subunit 1)
- TSC2 (TSC complex subunit 2)

Gene list: PMC3544293 F2
Study: PMC3544293
